abnormal actomyosin contractile ring disassembly
Schizosaccharomyces pombe, PomBase single-locus phenotype annotations

A cellular process phenotype observed in the vegetative growth phase of the life cycle in which contractile ring disassembly is abnormal. Contractile ring disassembly is the part of cytokinesis in which the actomyosin contractile ring is disaggregated into its constituent components.

Identifier: FYPO:0003013
Synonyms: abnormal actomyosin contractile ring disassembly during vegetative growth; abnormal contractile ring disassembly; abnormal cytokinesis, actomyosin contractile ring disassembly; abnormal cytokinetic contractile ring disassembly; abnormal mitotic actomyosin contractile ring disassembly; abnormal mitotic contractile ring disassembly
Parent terms: is a abnormal cytokinesis during vegetative growth; is a abnormal actin cytoskeleton organization during vegetative growth
Child terms with annotated genes: decreased rate of actomyosin contractile ring disassembly (7)

Genes whose perturbation gives this phenotype (4):
- imp2 (F-BAR domain protein Imp2): imp2::ura4 (disruption, Not assayed or wild type, cell growth assay) PMID:9786952; imp2delta (deletion, microscopy) PMID:16772338
- ain1 (alpha-actinin): ain1delta (deletion, microscopy) PMID:39330407
- fic1 (contractile ring-membrane anchor Fic1): fic1delta (deletion, microscopy) PMID:23093943
- mto1 (gamma tubulin complex linker Mto1): mto1delta (deletion, microscopy) PMID:36980258

Further genes annotated to more specific terms (7):
- myo1 (myosin I myo1)
- arp3 (ARP2/3 actin-organizing complex actin-related protein subunit Arp3)
- myp2 (Myo3-like myosin II heavy chain myp2)
- wsp1 (actin assembly factor)
- chs2 (chitin synthase-like protein 2)
- adf1 (cofilin)
- for3 (formin For3)
